Organism: Homo sapiens
Source: Gene Ontology annotations
Aspect: biological process
Evidence codes: IEA electronic annotation; IMP mutant phenotype; NAS non-traceable author statement; TAS traceable author statement

Genes annotated directly (8):
- ATF6 (activating transcription factor 6): involved in, TAS PMID:22013210; NAS PMID:32046286; IEA
- MBTPS1 (membrane bound transcription factor peptidase, site 1): involved in, TAS PMID:22934019; TAS
- ATF6B (activating transcription factor 6 beta): involved in, TAS PMID:22013210; NAS PMID:32046286; IEA
- DDIT3 (DNA damage inducible transcript 3): involved in, TAS PMID:22934019
- MBTPS2 (membrane bound transcription factor peptidase, site 2): involved in, TAS PMID:22934019; TAS
- XBP1 (X-box binding protein 1): involved in, NAS PMID:32046286
- MANF (mesencephalic astrocyte derived neurotrophic factor): involved in, IMP PMID:27984733
- CREBZF (CREB/ATF bZIP transcription factor): involved in, NAS PMID:32046286

Complexes and other annotated entities (6):
- bZIP transcription factor complex, ATF6-ATF6: involved in, NAS PMID:32046286
- bZIP transcription factor complex, ATF6-ATF6B: involved in, NAS PMID:32046286
- bZIP transcription factor complex, ATF6-XBP1: involved in, NAS PMID:32046286
- bZIP transcription factor complex, ATF6B-ATF6B: involved in, NAS PMID:32046286
- bZIP transcription factor complex, ATF6B-CREBZF: involved in, NAS PMID:32046286
- bZIP transcription factor complex, ATF6B-XBP1: involved in, NAS PMID:32046286

GO term: ATF6-mediated unfolded protein response
The series of molecular signals mediated by the endoplasmic reticulum membrane stress sensor ATF6 (activating transcription factor 6). Begins with activation of ATF6 in response to endoplasmic reticulum (ER) stress, and ends with regulation of a downstream cellular process, e.g. transcription. Under conditions of endoplasmic reticulum stress, ATF6 translocates to the Golgi where it is processed by proteases to release a cytoplasmic domain (ATF6f), which operates as a transcriptional activator of many genes required to restore folding capacity.
Identifier: GO:0036500
Synonyms: activating transcription factor 6 signaling in unfolded protein response; ATF6 branch of UPR; endoplasmic reticulum unfolded protein response; ATF6 signaling; UPR signaling by ATF6 stress sensor
Parent terms: is a ER-nucleus signaling pathway; is a endoplasmic reticulum unfolded protein response
